SOX6 (Homo sapiens): relations recorded in curated interaction databases

SOX6 interacts with ARID4B (IntAct/BioGRID) [PMID 35140242]; ARNT (IntAct/BioGRID) [PMID 35140242]; ASF1A (IntAct/BioGRID) [PMID 35140242]; ATAD3A (IntAct/BioGRID) [PMID 35140242]; ATP5F1C (IntAct/BioGRID) [PMID 35140242]; ATXN1L (IntAct/BioGRID) [PMID 35140242]; BCL7A (IntAct/BioGRID) [PMID 35140242]; BCOR (IntAct/BioGRID) [PMID 35140242]; BRMS1L (IntAct/BioGRID) [PMID 35140242]; C15orf39 (IntAct/BioGRID) [PMID 35140242]; CAPRIN1 (IntAct/BioGRID) [PMID 35140242]; CCAR2 (IntAct/BioGRID) [PMID 35140242]; CENPK (BioGRID/HPRD) [PMID 10996314]; CHD3 (IntAct/BioGRID) [PMID 35140242]; CHD7 (IntAct/BioGRID) [PMID 35140242]; CIC (IntAct/BioGRID) [PMID 35140242]; CIRBP (IntAct/BioGRID) [PMID 35140242]; COX6C (IntAct/BioGRID) [PMID 35140242]; CPVL (IntAct/BioGRID) [PMID 35140242]; CTBP1 (IntAct/BioGRID) [PMID 35140242]; CTBP2 (IntAct/BioGRID/HPRD) [PMID 11504872, 35140242]; CTNNB1 (BioGRID) [PMID 17412698]; CUX1 (IntAct/BioGRID) [PMID 35140242]; DAZAP2 (HPRD) [PMID 14530442]; DCAF7 (IntAct/BioGRID) [PMID 35140242].
SOX6 interacts with DDX39A (BioGRID) [PMID 32393512]; DHX30 (IntAct/BioGRID) [PMID 35140242]; DHX40 (IntAct/BioGRID) [PMID 35140242]; EMD (IntAct/BioGRID) [PMID 35140242]; ERG (IntAct) [PMID 35914814]; FBRS (IntAct/BioGRID) [PMID 35140242]; FBRSL1 (IntAct/BioGRID) [PMID 35140242]; FLOT1 (IntAct/BioGRID) [PMID 35140242]; FLOT2 (IntAct/BioGRID) [PMID 35140242]; FOXC1 (IntAct/BioGRID) [PMID 35140242]; FOXP1 (IntAct/BioGRID) [PMID 35140242]; FOXP4 (IntAct/BioGRID) [PMID 35140242]; G3BP1 (IntAct/BioGRID) [PMID 35140242]; GATAD2A (IntAct/BioGRID) [PMID 35140242]; GATAD2B (IntAct/BioGRID) [PMID 35140242]; GSE1 (IntAct/BioGRID) [PMID 35140242]; HDAC1 (BioGRID) [PMID 17412698]; HDAC2 (IntAct/BioGRID) [PMID 35140242]; HDAC3 (IntAct/BioGRID) [PMID 35140242]; HIRA (IntAct/BioGRID) [PMID 35140242]; HMG20A (IntAct/BioGRID) [PMID 35140242]; HMG20B (IntAct/BioGRID) [PMID 35140242]; HMGA1 (IntAct/BioGRID) [PMID 30021884]; HNF1B (BioGRID) [PMID 35140242]; HNRNPUL1 (IntAct/BioGRID) [PMID 35140242].
SOX6 interacts with IGF2BP1 (IntAct/BioGRID) [PMID 35140242]; IGF2BP3 (IntAct/BioGRID) [PMID 35140242]; ILF2 (IntAct/BioGRID) [PMID 35140242]; ING1 (IntAct/BioGRID) [PMID 35140242]; ING2 (IntAct/BioGRID) [PMID 35140242]; IRF2BP1 (IntAct/BioGRID) [PMID 35140242]; IRF2BP2 (IntAct/BioGRID) [PMID 35140242]; IRF2BPL (IntAct/BioGRID) [PMID 35140242]; KDM1A (IntAct/BioGRID) [PMID 35140242]; KDM2B (IntAct/BioGRID) [PMID 35140242]; LDB1 (IntAct/BioGRID) [PMID 35140242]; LGALS3BP (IntAct/BioGRID) [PMID 35140242]; LSM14A (IntAct/BioGRID) [PMID 35140242]; MAML1 (IntAct/BioGRID) [PMID 35140242]; MBD2 (IntAct/BioGRID) [PMID 35140242]; MECOM (IntAct/BioGRID) [PMID 35140242]; MEF2D (IntAct/BioGRID) [PMID 35140242]; MORC4 (IntAct/BioGRID) [PMID 35140242]; MRPS23 (IntAct/BioGRID) [PMID 35140242]; MTA1 (IntAct/BioGRID) [PMID 35140242]; MTA3 (IntAct/BioGRID) [PMID 35140242]; NACC1 (IntAct/BioGRID) [PMID 35140242]; NCOA2 (IntAct/BioGRID) [PMID 35140242]; NCOA3 (IntAct/BioGRID) [PMID 35140242]; NCOR1 (IntAct/BioGRID) [PMID 35140242].
SOX6 interacts with NCOR2 (IntAct/BioGRID) [PMID 35140242]; NEMP1 (IntAct/BioGRID) [PMID 35140242]; NFIA (IntAct/BioGRID) [PMID 35140242]; NFIB (IntAct/BioGRID) [PMID 35140242]; NFIC (IntAct/BioGRID) [PMID 35140242]; NFIX (BioGRID) [PMID 35140242]; NOP14 (IntAct/BioGRID) [PMID 35140242]; NR2C1 (IntAct/BioGRID) [PMID 35140242]; PABPN1 (IntAct/BioGRID) [PMID 35140242]; PAX5 (BioGRID) [PMID 35140242]; PCGF1 (IntAct/BioGRID) [PMID 35140242]; PGAM5 (IntAct/BioGRID) [PMID 35140242]; PHB1 (IntAct/BioGRID) [PMID 35140242]; PIAS1 (IntAct/BioGRID) [PMID 35140242]; POLDIP3 (IntAct/BioGRID) [PMID 35140242]; POMGNT1 (IntAct/BioGRID) [PMID 21988832]; POU2F1 (IntAct/BioGRID) [PMID 35140242]; PPIL2 (IntAct/BioGRID) [PMID 35140242]; PPIL4 (IntAct/BioGRID) [PMID 35140242]; PRDM16 (IntAct/BioGRID) [PMID 35140242]; PROSER1 (IntAct/BioGRID) [PMID 35140242]; PRRC2A (IntAct/BioGRID) [PMID 35140242]; PRRC2C (IntAct/BioGRID) [PMID 35140242]; PYGO2 (IntAct/BioGRID) [PMID 35140242]; QSER1 (IntAct/BioGRID) [PMID 35140242].
SOX6 interacts with RADX (IntAct/BioGRID) [PMID 35140242]; RAI2 (IntAct/BioGRID) [PMID 35140242]; RBM33 (IntAct/BioGRID) [PMID 35140242]; RCOR1 (IntAct/BioGRID) [PMID 35140242]; RCOR3 (IntAct/BioGRID) [PMID 35140242]; RING1 (IntAct/BioGRID) [PMID 35140242]; RPS11 (IntAct/BioGRID) [PMID 35140242]; RPS13 (IntAct/BioGRID) [PMID 35140242]; RPS17 (IntAct/BioGRID) [PMID 35140242]; RRP1B (IntAct/BioGRID) [PMID 35140242]; SAP130 (IntAct/BioGRID) [PMID 35140242]; SATB1 (IntAct/BioGRID) [PMID 35140242]; SATB2 (IntAct/BioGRID) [PMID 35140242]; SHOX (IntAct) [PMID 21262861]; SMCHD1 (IntAct/BioGRID) [PMID 35140242]; SOBP (IntAct/BioGRID) [PMID 35140242]; SOX13 (IntAct/BioGRID) [PMID 33961781, 35140242]; SOX2 (IntAct/BioGRID) [PMID 23667531]; SOX5 (IntAct/BioGRID/HPRD) [PMID 9755172, 28514442, 33961781]; SSBP1 (IntAct/BioGRID) [PMID 35140242]; SSBP3 (IntAct/BioGRID) [PMID 35140242]; SUMO1 (HPRD) [PMID 16442531]; SUMO2 (IntAct/BioGRID/HPRD) [PMID 16442531, 35140242]; SUMO3 (HPRD) [PMID 16442531]; TAF4 (BioGRID) [PMID 23884650].
SOX6 interacts with TBL1X (IntAct/BioGRID) [PMID 35140242]; TCF20 (IntAct/BioGRID) [PMID 35140242]; TDP2 (IntAct/BioGRID) [PMID 35140242]; TFAM (IntAct/BioGRID) [PMID 35140242]; TIMM13 (IntAct/BioGRID) [PMID 35140242]; TIMM8A (IntAct/BioGRID) [PMID 35140242]; TIMM8B (IntAct/BioGRID) [PMID 35140242]; TLE1 (IntAct/BioGRID) [PMID 35140242]; TLE3 (IntAct/BioGRID) [PMID 35140242]; TRIP12 (BioGRID) [PMID 23663701]; TRPS1 (IntAct/BioGRID) [PMID 35140242]; TSHZ3 (IntAct/BioGRID) [PMID 35140242]; UBE2I (IntAct/BioGRID) [PMID 16442531, 35140242]; UBN2 (IntAct/BioGRID) [PMID 35140242]; USP7 (IntAct/BioGRID) [PMID 35140242]; XRN2 (IntAct/BioGRID) [PMID 35140242]; ZBTB1 (IntAct/BioGRID) [PMID 35140242]; ZFHX3 (IntAct/BioGRID) [PMID 35140242]; ZFHX4 (IntAct/BioGRID) [PMID 35140242]; ZHX2 (IntAct/BioGRID) [PMID 35140242]; ZHX3 (IntAct/BioGRID) [PMID 35140242]; ZMIZ2 (IntAct/BioGRID) [PMID 35140242]; ZNF184 (IntAct/BioGRID) [PMID 21988832]; ZNF217 (IntAct/BioGRID) [PMID 35140242]; ZNF281 (IntAct/BioGRID) [PMID 35140242].
SOX6 interacts with ZNF503 (IntAct/BioGRID) [PMID 35140242]; ZNF521 (IntAct/BioGRID) [PMID 35140242]; ZNF609 (IntAct/BioGRID) [PMID 35140242]; ZNF703 (IntAct/BioGRID) [PMID 35140242].